Gene list: Clofibrate
Species: Homo sapiens
Database: Harmonizome dataset DrugBank Drug Targets
Description: A carboxylic ester that is the ethyl ester of clofibric acid. (Chemical Entities of Biological Interest Ontology, CHEBI_3750)
Link: http://www.drugbank.ca/drugs/DB00636
Set type: drug
Association: protein-drug associations by manual literature curation
Measurement: association by literature curation

Genes (7):
CYP1A1, CYP2A6, CYP2B6, CYP2E1, CYP4A11, GSTA2, PPARA
